# protein localization to axon (GO:0099612)

Organism: Mus musculus
Source: miEAA, GO Annotations indirect mature

microRNAs (12):
mmu-miR-758-3p, mmu-miR-362-5p, mmu-miR-340-5p, mmu-miR-1894-3p, mmu-miR-24-3p, mmu-miR-181a-5p, mmu-miR-297a-5p, mmu-miR-335-3p, mmu-miR-425-5p, mmu-miR-223-3p, mmu-miR-9-5p, mmu-miR-15a-5p
